Organism: Mus musculus
Source: MSigDB 2026.2.Mm, GO biological process

Members (133):
Prl2c3, Chuk, Med1, Aqp4, Ptger3, Cav1, Nkx2-3, Map1lc3b, Sytl2, Cck, Cad, Prl7b1, Chrm1, Nr1h2, Kcnn4, P2ry2, Ppara, Enpp1, Socs2, Stk39, Neurl1a, Prl2c2, Prickle1, Eif2ak3, Fosl2,
Prl2c1, Stat5a, Atg5, Egfr, Tifab, Alox12b, Prl, Vegfa, Adora1, Anxa2, Ptger1, Atg7, Prl2a1, Fgf10, Tac4, Stat5b, Wnk1, Prl6a1, Ncoa1, Npr3, Usf2, Nr1h3, Ada, Xbp1, Prl3c1,
Erbb4, Prl8a6, Hk2, Prl4a1, Creb1, Xdh, Zbtb7b, Cel, Csn1s1, Adora3, Prkce, Afap1, Sct, Traf3ip2, Edn1, Prl5a1, Prl7a2, Ptger2, Oxtr, Cdo1, Csn2, Mmp13, Aqp5, Prl7d1, Src,
Cyba, Slc4a5, Gpat4, Guca2b, Prl2c5, Slc4a9, Htr4, Prl7c1, mt-Co2, Nme1, Ccnd1, Trp73, Oas2, Prl7a1, Nlrp6, Chrm3, Vamp8, Prl2b1, Agr2, Gja1, Slc29a1, Uprt, Negr1, Oprk1, Ppp3ca,
Prl3d1, Foxb1, Rab14, Prl3d2, Kcnma1, Wnk3, Neurog1, Prlr, Cmtm6, Kalrn, Prl8a9, Atp2b2, Vdr, Prl8a8, Trpc1, Rplp0, Celsr2, Ghrhr, Madd, Aqp1, Muc2, Atp7b, Csn3, Slc6a3, Prl3b1,
Ptger4, Aprt, Slc22a4, Copa, Hif1a, Wnk4, Scnn1b, Ano1

Set: GOBP_BODY_FLUID_SECRETION
body fluid secretion
Exact source: GO:0007589
